# progesterone receptor signaling pathway

Organism: Bos taurus
Source: Gene Ontology annotations
Aspect: biological process
Evidence codes: IBA biological aspect of ancestor; IEA electronic annotation

A nuclear receptor-mediated signaling pathway initiated by a progesterone binding to an intracellular receptor of the nuclear receptor protein family, and ending with regulation of a downstream cellular process, e.g. transcription.

Genes annotated directly (1):
- SRC (SRC proto-oncogene, non-receptor tyrosine kinase): involved in, IBA

Genes annotated directly: involved in, IEA (4):
- NCOA1 (nuclear receptor coactivator 1)
- WBP2 (WW domain binding protein 2)
- ZDHHC7 (zinc finger DHHC-type palmitoyltransferase 7)
- NEDD4 (NEDD4 E3 ubiquitin protein ligase)

Identifier: GO:0050847
Synonyms: intracellular progesterone receptor signaling pathway; nuclear receptor-mediated progesterone signaling pathway; progesterone receptor signalling pathway
Parent terms: is a nuclear receptor-mediated steroid hormone signaling pathway
